# INO80 in Chromatin Remodeling

Organism: Homo sapiens
Source: Enrichr library Elsevier Pathway Collection
Set type: genes taking part in a curated pathway
Resource: http://www.transgene.ru/disease-pathways/

Genes (11):
ACTL6A, YY1, INO80C, H2AX, INO80B, RUVBL1, INO80, RUVBL2, ACTR8, ACTR5, INO80D
